Phenotype: hook development variant
Species: Caenorhabditis elegans
Database: WormBase phenotype annotations
Description: Any variation in the development of the structure that lies on the ventral surface just anterior and central to the base of the spicule openings (small lump on the gubernaculum of the male tail) and contains a sensory structure called the hook sensillum, compared to control. In C. elegans the hook is necessary for proper male mating.
Identifier: WBPhenotype:0002209
Parent terms: is a reproductive system development variant; is a male tail development variant
Child terms with annotated genes: hookless (2); multiple hooks (2)

Genes whose perturbation gives this phenotype (1):
- lin-12 (lin-12/Notch intracellular domain): (allele) WBPaper00000646

Further genes annotated to more specific terms (4):
lin-15B, lin-17, lin-44, lin-15A
